# Spinocerebellar ataxia type 5

Organism: Homo sapiens
Source: Orphanet rare diseases and associated genes

An autosomal dominant cerebellar ataxia type III that is characterized by the early-onset of cerebellar signs with eye movement abnormalities and a very slow disease progression.

Associated genes (1):
- SPTBN2 (spectrin beta, non-erythrocytic 2): disease-causing germline mutation(s), PMID:20301317

Identifier: ORPHA:98766
Parent terms: is a Autosomal dominant cerebellar ataxia type III
